Relations of Homo sapiens BTRC in curated interaction databases, through Pathway Commons (part 2 of 2)

BTRC interacts with MYB (HPRD) [PMID 18765672]; MYBBP1A (BioGRID) [PMID 36199071]; MYC (BioGRID) [PMID 20852628, 29467282, 36199071]; MYL12B (BioGRID) [PMID 36199071]; MYO10 (IntAct/BioGRID) [PMID 28514442, 33961781]; NAA16 (BioGRID) [PMID 36199071]; NCL (BioGRID) [PMID 36199071]; NCOR2 (BioGRID) [PMID 23861398]; NDUFV1 (IntAct) [PMID 32814053]; NEDD1 (BioGRID) [PMID 25900982]; NEDD4 (BioGRID) [PMID 24657926]; NEDD8 (IntAct/BioGRID/HPRD) [PMID 10713156, 17318178, 25900982]; NFE2 (IntAct/BioGRID) [PMID 25416956]; NFE2L1 (BioGRID) [PMID 25900982, 29941490]; NFE2L2 (IntAct/BioGRID) [PMID 25900982, 26091241, 31220549, 32911434, 34421346, 34758851 and 2 more]; NFKB1 (IntAct/BioGRID/HPRD) [PMID 9990852, 11158290, 11953428, 12482991, 22388891, 25900982 and 3 more]; NFKB2 (IntAct/BioGRID/HPRD) [PMID 11994270, 14676825, 15140882, 16303288, 18617892, 22388891 and 1 more]; NFKBIA (BIND/IntAct/BioGRID/HPRD) [PMID 9859996, 9990852, 9990853, 10066435, 10075690, 10497169 and 23 more]; NFKBIB (BioGRID/HPRD) [PMID 10497169, 10514424, 14743216, 25900982]; NFKBIE (BioGRID) [PMID 10497169, 14743216]; NHSL2 (IntAct/BioGRID) [PMID 32296183]; NIT2 (BioGRID) [PMID 36199071]; NLRP3 (BioGRID) [PMID 33976226]; NME7 (IntAct/BioGRID) [PMID 25900982, 28514442, 33961781]; NOL10 (BioGRID) [PMID 25900982].
BTRC interacts with NOLC1 (BioGRID) [PMID 36199071]; NONO (BioGRID) [PMID 36199071]; NOP56 (BioGRID) [PMID 36199071]; NOS1AP (BioGRID) [PMID 25900982]; NPLOC4 (BioGRID) [PMID 24429874]; NPM1 (BioGRID) [PMID 36199071]; NRDC (IntAct/BioGRID) [PMID 19615732, 25900982]; NRF1 (BIND) [PMID 15525513]; NSFL1C (BioGRID) [PMID 25900982]; NUAK1 (IntAct/BioGRID) [PMID 24785407, 28514442, 32707033, 33961781]; NUAK2 (IntAct/BioGRID) [PMID 24785407, 28514442, 33961781]; NUDC (IntAct/BioGRID) [PMID 19615732, 25332235, 25900982, 28514442, 33961781]; NUDT21 (BioGRID) [PMID 36199071]; NUFIP2 (BioGRID) [PMID 36199071]; NUMB (IntAct/DIP) [PMID 24561623]; NUP153 (BioGRID) [PMID 36199071]; NXF1 (BioGRID) [PMID 22658674]; OFD1 (BioGRID) [PMID 25900982]; OGT (IntAct/BioGRID) [PMID 19615732, 25900982]; OIP5 (BioGRID) [PMID 24269809]; PABPC1 (BioGRID) [PMID 36199071]; PABPC4 (BioGRID) [PMID 36199071]; PALLD (BioGRID) [PMID 33961781]; PALM2AKAP2 (BioGRID) [PMID 25900982]; PAQR3 (BioGRID) [PMID 26905590].
BTRC interacts with PARP1 (BioGRID) [PMID 36199071]; PAWR (BioGRID) [PMID 36199071]; PC (BioGRID) [PMID 37689310]; PCCB (BioGRID) [PMID 37689310]; PCDH10 (BioGRID) [PMID 33961781]; PCDH8 (IntAct/BioGRID) [PMID 21900206]; PCM1 (BioGRID) [PMID 25900982]; PCMT1 (BioGRID) [PMID 36199071]; PDCD2L (BioGRID) [PMID 36199071]; PDCD4 (IntAct/BioGRID) [PMID 17053147, 18296647, 22586265, 22669845, 23056346, 25900982 and 3 more]; PDE3A (BioGRID) [PMID 33961781]; PDIA3 (BioGRID) [PMID 37689310]; PDIA6 (BioGRID) [PMID 37689310]; PDLIM5 (BioGRID) [PMID 25900982]; PER1 (BioGRID) [PMID 15917222, 17463251]; PER2 (BioGRID) [PMID 17463251, 26091241, 30425162, 33961781, 34257372]; PFDN1 (BioGRID) [PMID 25900982]; PFDN2 (BioGRID) [PMID 25900982]; PFDN4 (BioGRID) [PMID 25900982]; PFDN5 (BioGRID) [PMID 25900982]; PFDN6 (BioGRID) [PMID 25900982]; PFN2 (BioGRID) [PMID 37689310]; PGAM5 (BioGRID) [PMID 36199071]; PHF19 (BioGRID) [PMID 34129846]; PHF8 (BioGRID) [PMID 33961781].
BTRC interacts with PHLDB2 (BioGRID) [PMID 36199071]; PHLPP1 (BioGRID) [PMID 19797085, 23440515]; PHTF2 (BioGRID) [PMID 33961781]; PKP2 (BioGRID) [PMID 36199071]; PLAAT4 (BioGRID) [PMID 36199071]; PLEKHG5 (IntAct/BioGRID) [PMID 28514442, 33961781]; PLGRKT (BioGRID) [PMID 33961781]; PLK1 (IntAct/DIP) [PMID 25503564]; PLK4 (IntAct/DIP/BioGRID) [PMID 20516151, 25503564, 26871637]; PNN (BioGRID) [PMID 36199071]; POLDIP3 (BioGRID) [PMID 36199071]; POLR1F (BioGRID) [PMID 25900982]; POLR2A (BioGRID) [PMID 36199071]; POLR2B (BioGRID) [PMID 36199071]; POLR2C (BioGRID) [PMID 36199071]; PPM1G (BioGRID) [PMID 25900982]; PPP1CA (BioGRID) [PMID 36199071]; PPP1R15B (BioGRID) [PMID 25900982, 26091241]; PPP2R2A (BioGRID) [PMID 37689310]; PPP2R5A (BioGRID) [PMID 36199071]; PRDX1 (IntAct/BioGRID) [PMID 21988832, 36199071]; PRDX2 (BioGRID) [PMID 37689310]; PRDX4 (HPRD) [PMID 18296647]; PRICKLE3 (IntAct/BioGRID) [PMID 28514442, 33961781]; PRKACA (IntAct/BioGRID) [PMID 19615732].
BTRC interacts with PRKAR1A (BioGRID) [PMID 25900982]; PRKD1 (BioGRID) [PMID 30619291]; PRKN (BioGRID) [PMID 35256949]; PRKRA (BioGRID) [PMID 28049764]; PRLR (BioGRID) [PMID 16278670]; PRRC2A (BioGRID) [PMID 25900982, 26091241]; PRRC2B (BioGRID) [PMID 36199071]; PSMA3 (IntAct/BioGRID) [PMID 21988832]; PSMD4 (BioGRID) [PMID 19240029, 22350919]; PTBP1 (BioGRID) [PMID 36199071]; PTCH1 (BioGRID) [PMID 26885983]; PTPN18 (IntAct) [PMID 25081058]; PTTG1 (BioGRID) [PMID 18460583]; RAB10 (BioGRID) [PMID 37689310]; RAB5A (BioGRID) [PMID 25900982]; RACK1 (BioGRID) [PMID 36199071, 37689310]; RAI14 (IntAct/BioGRID) [PMID 28514442]; RALGAPB (IntAct/BioGRID) [PMID 28514442, 33961781]; RAN (BioGRID) [PMID 36199071]; RAP1GAP (BioGRID) [PMID 25329897]; RAPGEF1 (BioGRID) [PMID 33961781]; RAPGEF2 (BioGRID) [PMID 25332235, 25515538, 26091241]; RARA (BioGRID) [PMID 36199071]; RASSF1 (IntAct/BioGRID) [PMID 21900206, 21910689, 25900982, 28514442, 33961781]; RASSF3 (IntAct/BioGRID) [PMID 25900982, 26091241, 28514442, 33961781].
BTRC interacts with RASSF5 (IntAct/BioGRID) [PMID 25217643, 25416956, 26871637, 31515488]; RBFOX2 (BioGRID) [PMID 36199071]; RBL2 (BIND) [PMID 15525513]; RBM14 (BioGRID) [PMID 36199071]; RBM19 (BioGRID) [PMID 33961781]; RBM39 (BioGRID) [PMID 36199071]; RBM5 (BioGRID) [PMID 33961781]; RBMS1 (BioGRID) [PMID 36199071]; RBMX (BioGRID) [PMID 36199071]; RBMXL2 (BioGRID) [PMID 25900982]; RBX1 (IntAct/BioGRID/HPRD) [PMID 10713156, 11359933, 12684064, 18805092, 20638939, 25900982 and 4 more]; RCAN1 (BioGRID) [PMID 18575781]; RCN2 (BioGRID) [PMID 36199071]; REL (BioGRID) [PMID 25900982]; RELA (IntAct/BioGRID/HPRD) [PMID 9990853, 25900982, 28514442, 33961781]; REST (IntAct/DIP/BioGRID) [PMID 18354482, 18354483, 24760862, 25197063, 25299066, 25453754 and 2 more]; RET (BioGRID) [PMID 25900982]; RIPK4 (IntAct/BioGRID) [PMID 26091241, 26972000, 29435596, 33961781, 35914814]; RNF128 (BioGRID) [PMID 31715145]; RNF7 (BioGRID) [PMID 20638939, 27910872]; RNPS1 (BioGRID) [PMID 36199071]; RPL10 (BioGRID) [PMID 36199071]; RPL11 (BioGRID) [PMID 36199071]; RPL13 (BioGRID) [PMID 36199071]; RPL13A (BioGRID) [PMID 36199071].
BTRC interacts with RPL14 (BioGRID) [PMID 36199071]; RPL15 (BioGRID) [PMID 36199071]; RPL17 (BioGRID) [PMID 36199071]; RPL19 (BioGRID) [PMID 36199071]; RPL21 (BioGRID) [PMID 36199071]; RPL23 (BioGRID) [PMID 36199071]; RPL23A (BioGRID) [PMID 36199071]; RPL24 (BioGRID) [PMID 36199071]; RPL26 (BioGRID) [PMID 36199071]; RPL27A (BioGRID) [PMID 36199071, 37689310]; RPL3 (BioGRID) [PMID 36199071]; RPL31 (BioGRID) [PMID 36199071]; RPL35A (BioGRID) [PMID 36199071]; RPL37A (BioGRID) [PMID 36199071]; RPL38 (BioGRID) [PMID 36199071]; RPL4 (BioGRID) [PMID 36199071]; RPL6 (BioGRID) [PMID 36199071]; RPL7 (BioGRID) [PMID 36199071]; RPL7A (BioGRID) [PMID 36199071]; RPL8 (BioGRID) [PMID 36199071]; RPLP0 (BioGRID) [PMID 36199071]; RPLP1 (BioGRID) [PMID 36199071]; RPLP2 (BioGRID) [PMID 36199071]; RPRD1B (BioGRID) [PMID 36199071]; RPRD2 (BioGRID) [PMID 36199071].
BTRC interacts with RPS10 (BioGRID) [PMID 25900982]; RPS11 (BioGRID) [PMID 36199071, 37689310]; RPS13 (BioGRID) [PMID 36199071]; RPS15A (BioGRID) [PMID 36199071]; RPS16 (BioGRID) [PMID 36199071]; RPS17 (BioGRID) [PMID 36199071]; RPS18 (BioGRID) [PMID 25900982, 36199071]; RPS2 (BioGRID) [PMID 36199071]; RPS20 (BioGRID) [PMID 36199071]; RPS23 (BioGRID) [PMID 36199071]; RPS24 (BioGRID) [PMID 36199071]; RPS25 (BioGRID) [PMID 36199071]; RPS26 (BioGRID) [PMID 36199071]; RPS27A (DIP) [PMID 24561623]; RPS3 (BioGRID) [PMID 36199071]; RPS3A (BioGRID) [PMID 36199071]; RPS4X (BioGRID) [PMID 36199071]; RPS5 (BioGRID) [PMID 36199071]; RPS6 (BioGRID) [PMID 36199071]; RPS7 (BioGRID) [PMID 36199071]; RPS8 (BioGRID) [PMID 36199071]; RPS9 (BioGRID) [PMID 36199071]; RTCB (BioGRID) [PMID 36199071]; RTL9 (BioGRID) [PMID 25900982]; RTRAF (BioGRID) [PMID 36199071].
BTRC interacts with RUNDC3A (BioGRID) [PMID 25332235]; RUVBL2 (BIND) [PMID 15829968]; S100A6 (BioGRID) [PMID 36199071]; S100A8 (BioGRID) [PMID 36199071, 37689310]; S100A9 (BioGRID) [PMID 37689310]; SAFB (BioGRID) [PMID 36199071]; SAP18 (BioGRID) [PMID 36199071]; SEC16A (BioGRID) [PMID 36199071]; SERBP1 (BioGRID) [PMID 36199071]; SERPINB12 (BioGRID) [PMID 37689310]; SERPINB13 (BIND) [PMID 15829968]; SERPINB4 (IntAct/BioGRID) [PMID 19615732]; SF3B3 (BioGRID) [PMID 36199071]; SFPQ (BioGRID) [PMID 36199071]; SFRP4 (BioGRID) [PMID 36719100]; SH3BP5L (IntAct/BioGRID) [PMID 28514442, 33961781]; SIRT2 (BioGRID) [PMID 25900982]; SKP1 (BIND/IntAct/DIP/BioGRID/HPRD) [PMID 9660940, 9990852, 10023660, 10066435, 10074433, 10228155 and 48 more]; SKP2 (BioGRID) [PMID 23071779]; SLC16A3 (BioGRID) [PMID 34347919]; SLC25A5 (BioGRID) [PMID 36199071]; SLC39A7 (BioGRID) [PMID 36199071]; SLC3A2 (BioGRID) [PMID 36199071]; SLC7A11-AS1 (BioGRID) [PMID 32036249]; SMAD3 (BioGRID/HPRD) [PMID 11359933, 14988407].
BTRC interacts with SMAD4 (IntAct/BioGRID/HPRD) [PMID 14988407, 15314162, 15855639, 16865698, 25373906, 26022109]; SMG5 (BioGRID) [PMID 25900982]; SMG7 (BioGRID) [PMID 25900982]; SMURF1 (BioGRID) [PMID 21572392, 28063214]; SMURF2 (BioGRID) [PMID 24709419]; SNAI1 (IntAct/BioGRID) [PMID 15448698, 15647282, 19411070, 19955572, 20389281, 31311807]; SNRNP70 (BioGRID) [PMID 11850407]; SNTG1 (BioGRID) [PMID 33961781]; SOX9 (BioGRID) [PMID 25632159]; SP1 (BioGRID) [PMID 19372209, 30181396]; SPANXN3 (IntAct/BioGRID) [PMID 26186194, 28514442, 33961781]; SPATA20 (IntAct/BioGRID) [PMID 28514442, 33961781]; SPG11 (IntAct); SRSF1 (BioGRID) [PMID 36199071]; SRSF10 (BioGRID) [PMID 36199071]; SRSF3 (BioGRID) [PMID 36199071]; SRSF7 (BioGRID) [PMID 36199071]; SRSF8 (BioGRID) [PMID 36199071]; SSX2IP (BioGRID) [PMID 25900982]; STARD8 (BioGRID) [PMID 33961781]; STIL (IntAct/BioGRID) [PMID 26638075, 29445034]; STK3 (IntAct/BioGRID) [PMID 25900982, 28514442, 33961781, 36044955]; STK4 (IntAct/BioGRID) [PMID 25900982, 28514442, 33961781]; STUB1 (BioGRID) [PMID 33431799]; SUFU (HPRD) [PMID 10564661].
BTRC interacts with SUN2 (IntAct/BioGRID) [PMID 19615732, 25332235, 25900982, 26091241, 28514442, 30833792 and 2 more]; SUZ12 (IntAct/BioGRID) [PMID 24469040, 28514442, 33961781]; SYNCRIP (BioGRID) [PMID 36199071]; TACC1 (IntAct/BioGRID) [PMID 25416956, 26871637, 28514442, 31515488, 32296183, 33961781]; TAF1 (BIND) [PMID 15988478]; TAFAZZIN (BioGRID) [PMID 20858893, 22078877, 22692215, 35713976]; TBC1D10C (BioGRID) [PMID 36199071]; TBC1D4 (BioGRID) [PMID 25332235, 25515538]; TBK1 (BioGRID) [PMID 14743216]; TCHP (BioGRID) [PMID 25900982]; TCOF1 (BioGRID) [PMID 36199071]; TCP11L2 (BioGRID) [PMID 25900982]; TERF1 (BioGRID) [PMID 23583392]; TFAP4 (IntAct/BioGRID) [PMID 24500709, 25900982, 26091241, 28514442, 33961781]; TFE3 (BioGRID) [PMID 36608670]; TGFBR2 (BioGRID) [PMID 28443643]; TGM3 (BioGRID) [PMID 37689310]; THRAP3 (BioGRID) [PMID 36199071]; TIAM1 (BioGRID) [PMID 25124033]; TJP1 (BioGRID) [PMID 25900982]; TNF (BioGRID) [PMID 15485837]; TNFAIP8L2 (BioGRID) [PMID 32188758]; TNKS1BP1 (IntAct/BioGRID) [PMID 28514442, 33961781]; TNRC6A (BioGRID) [PMID 25900982]; TNRC6B (BioGRID) [PMID 25900982].
BTRC interacts with TNS2 (BioGRID) [PMID 28675297]; TOP2B (BioGRID) [PMID 32015321]; TP53 (IntAct/DIP/BioGRID) [PMID 19196987, 21521785]; TP63 (BIND/BioGRID) [PMID 15944736, 17965458]; TPGS1 (BioGRID) [PMID 25900982]; TPR (BioGRID) [PMID 36199071]; TRA2A (BioGRID) [PMID 36199071]; TRA2B (BioGRID) [PMID 36199071]; TRAP1 (BioGRID) [PMID 36199071]; TRIB2 (IntAct/BioGRID) [PMID 23769673, 24211582, 25311538]; TRIM21 (BioGRID) [PMID 36199071]; TRIM25 (BioGRID) [PMID 29117863]; TRIM29 (BioGRID) [PMID 36199071]; TRIM32 (BioGRID) [PMID 36199071]; TRIM36 (IntAct/BioGRID) [PMID 32296183]; TRIM9 (IntAct/BioGRID/HPRD) [PMID 16189514, 25190485, 25332235, 25416956, 25900982, 26091241 and 5 more]; TSC22D4 (IntAct/BioGRID) [PMID 26186194, 28514442, 33961781]; TSPAN15 (BioGRID/HPRD) [PMID 12037680, 29650964]; TUBA1A (BioGRID) [PMID 36199071]; TUBA1B (BioGRID) [PMID 36199071]; TUBB (BioGRID) [PMID 36199071]; TUBB4A (BioGRID) [PMID 36199071]; TUBB4B (BioGRID) [PMID 36199071]; TUBGCP2 (IntAct/BioGRID) [PMID 19615732]; TUBGCP3 (IntAct/BioGRID) [PMID 19615732].
BTRC interacts with TUBGCP4 (IntAct/BioGRID) [PMID 28514442, 33961781]; TUBGCP5 (IntAct/BioGRID) [PMID 28514442, 33961781]; TUBGCP6 (IntAct/BioGRID) [PMID 28514442, 33961781]; TWIST1 (BioGRID) [PMID 23375009, 26905590, 28346424]; TXN (BioGRID) [PMID 36199071]; TXNDC12 (BioGRID) [PMID 37689310]; TXNDC5 (BioGRID) [PMID 37689310]; TXNL1 (BioGRID) [PMID 25900982]; UBA1 (IntAct) [PMID 18805092]; UBA52 (DIP) [PMID 24561623]; UBAP2 (BioGRID) [PMID 36199071]; UBAP2L (BioGRID) [PMID 36199071]; UBB (DIP) [PMID 24561623]; UBC (DIP/BioGRID) [PMID 16196087, 18056411, 24561623]; UBE2D1 (BioGRID) [PMID 20378537]; UBE2D2 (IntAct/BioGRID) [PMID 10531035, 18805092]; UBE2D3 (BioGRID) [PMID 24912152, 30804013, 32483419]; UBE2L6 (BioGRID) [PMID 37689310]; UBE2R2 (BioGRID/HPRD) [PMID 12037680, 25900982, 33961781, 35839629]; UBE4B (BioGRID) [PMID 26091241]; UBQLN2 (HPRD) [PMID 10983987]; UBTD1 (BioGRID) [PMID 30804013, 32483419]; UBTF (BioGRID) [PMID 36199071]; UFD1 (BioGRID) [PMID 24429874]; UHRF1 (IntAct/BioGRID) [PMID 23297342, 26768845, 28514442, 33961781, 36593255].
BTRC interacts with UPF1 (BioGRID) [PMID 36199071]; UQCRC1 (BioGRID) [PMID 37689310]; UQCRC2 (BioGRID) [PMID 37689310]; USP10 (BioGRID) [PMID 36199071]; USP15 (BioGRID) [PMID 26884171]; USP33 (BioGRID) [PMID 28506875]; USP37 (IntAct/BioGRID) [PMID 23027877, 25347529, 26299517, 28514442, 33961781]; USP47 (IntAct/BioGRID) [PMID 19615732, 19966869, 25332235, 25900982, 28514442, 33961781]; USP54 (BioGRID) [PMID 25900982]; VBP1 (BioGRID) [PMID 25900982]; VCP (BioGRID) [PMID 24248593, 24429874, 26112410, 28443643]; VCPIP1 (BioGRID) [PMID 25900982]; VIM (BioGRID) [PMID 36199071]; WASHC2A (BioGRID) [PMID 25900982]; WBP1 (IntAct/BioGRID) [PMID 26186194, 28514442, 33961781]; WDR12 (BioGRID) [PMID 25900982]; WEE1 (BIND/IntAct/BioGRID/HPRD) [PMID 15070733, 25900982, 30067982]; WFS1 (IntAct) [PMID 32814053]; WSB1 (BioGRID) [PMID 35530152]; WTAP (BioGRID) [PMID 36199071]; WWC1 (IntAct/BioGRID) [PMID 24366813, 33961781]; WWOX (BioGRID) [PMID 25900982]; WWTR1 (IntAct/BioGRID) [PMID 20412773, 21189257, 22078877, 25900982, 26091241, 26116754 and 5 more]; XPNPEP3 (BioGRID) [PMID 36199071]; XRCC1 (BioGRID) [PMID 31043584].
BTRC interacts with XRCC5 (BioGRID) [PMID 36199071]; XRCC6 (BioGRID) [PMID 36199071]; YAP1 (IntAct/BioGRID) [PMID 20048001, 21900206, 24976009, 28514442, 29725063, 29789528 and 10 more]; YBX1 (BioGRID) [PMID 36199071]; YBX3 (BioGRID) [PMID 36199071]; YTHDF1 (BioGRID) [PMID 36199071]; YTHDF2 (BioGRID) [PMID 36199071]; YTHDF3 (BioGRID) [PMID 25900982]; YWHAB (BioGRID) [PMID 25900982]; YWHAE (BioGRID) [PMID 25900982]; YWHAG (BioGRID) [PMID 25900982]; YWHAQ (BioGRID) [PMID 36199071]; YWHAZ (BioGRID) [PMID 25900982, 36199071]; ZBTB34 (BioGRID) [PMID 33961781]; ZBTB46 (IntAct/BioGRID) [PMID 26186194, 28514442, 33961781]; ZC3H12A (IntAct/BioGRID) [PMID 21900206, 21988832, 24270572]; ZC3HAV1L (BioGRID) [PMID 37689310]; ZFR (BioGRID) [PMID 36199071]; ZNF395 (BioGRID) [PMID 25900982, 26091241, 33961781]; ZNF609 (BioGRID) [PMID 36199071]; ZNF704 (IntAct/BioGRID) [PMID 26091241, 28514442, 33961781]; ZNRF3 (BioGRID) [PMID 29497989]; ZRANB2 (BioGRID) [PMID 36199071].
BTRC is in a complex with ANKRD28 (CORUM) [PMID 14743216]; CHUK (CORUM) [PMID 14743216]; CUL1 (IntAct/CORUM) [PMID 9990852, 10097128, 10644755, 10713156, 11359933, 12464174 and 5 more]; CUL4A (CORUM) [PMID 19557001]; DDB1 (CORUM) [PMID 19557001]; DDIT4 (CORUM) [PMID 19557001]; IKBKE (CORUM) [PMID 14743216]; NEDD8 (CORUM) [PMID 10713156]; NFKB2 (CORUM) [PMID 14743216]; NFKBIA (CORUM) [PMID 10644755]; PPP6C (CORUM) [PMID 14743216]; PPP6R1 (CORUM) [PMID 14743216]; PPP6R2 (CORUM) [PMID 14743216]; RBX1 (IntAct/CORUM) [PMID 10097128, 10713156, 11359933, 14681455, 15070733, 15520277 and 1 more]; REL (CORUM) [PMID 14743216]; RELA (CORUM) [PMID 14743216]; SKP1 (IntAct/CORUM) [PMID 9990852, 10097128, 10644755, 10713156, 11359933, 12464174 and 5 more]; SMAD3 (CORUM) [PMID 11359933].